# PENTAMETHYLQUERCETIN

Organism: Homo sapiens
Source: Probes & Drugs

Targets (10):
- ABCB1 (ATP binding cassette subfamily B member 1): cellular pActivity 4.63
- ABCC1 (ATP binding cassette subfamily C member 1 (ABCC1 blood group)): cellular pActivity 4.58
- ABCG2 (ATP binding cassette subfamily G member 2 (JR blood group)): cellular pActivity 5.9
- ALDH1A1 (aldehyde dehydrogenase 1 family member A1): biochemical pActivity 4.7
- CYP3A4 (cytochrome P450 family 3 subfamily A member 4): biochemical pActivity 5.9
- KDM4E (lysine demethylase 4E): biochemical pActivity 4.47
- KMT2A (lysine methyltransferase 2A): biochemical pActivity 4.7
- MAPK1 (mitogen-activated protein kinase 1): biochemical pActivity 5.2
- MEN1 (menin 1): biochemical pActivity 4.7
- PDE2A (phosphodiesterase 2A): biochemical pActivity 4.02
